Gene list: phosphatidylserine metabolic process
Species: Homo sapiens
Database: Harmonizome dataset GO Biological Process Annotations 2015
Description: The chemical reactions and pathways involving phosphatidylserines, any of a class of glycerophospholipids in which the phosphatidyl group is esterified to the hydroxyl group of L-serine. They are important constituents of cell membranes. (Gene Ontology, GO_0006658)
Link: http://amigo.geneontology.org/amigo/term/GO:0006658
Set type: biological process

Genes (26):
PLA2G2F, PLA2G12A, PLA2G5, SERINC2, LPCAT3, PLA2G2E, PLA1A, SLC27A1, SERINC5, PLA2G1B, SERINC3, MBOAT1, PLA2G4E, PLA2G4F, PLA2G10, PLA2G2D, PLA2G4A, PLSCR1, LPCAT4, PLA2G2A, ABHD12, PTDSS1, PLAAT3, SERINC1, PTDSS2,
PLA2G4D
